# NONHSAG049720

Organism: Homo sapiens
Source: miEAA, NPInter mature

microRNAs (30):
hsa-miR-125a-3p, hsa-miR-125b-5p, hsa-miR-143-3p, hsa-miR-154-3p, hsa-miR-15b-5p, hsa-miR-29a-5p, hsa-miR-29b-2-5p, hsa-miR-31-5p, hsa-miR-320b, hsa-miR-320c, hsa-miR-320d, hsa-miR-331-3p, hsa-miR-339-5p, hsa-miR-375-3p, hsa-miR-378a-5p, hsa-miR-378b, hsa-miR-378c, hsa-miR-378d, hsa-miR-378e, hsa-miR-378f, hsa-miR-378h, hsa-miR-378i, hsa-miR-422a, hsa-miR-424-5p, hsa-miR-431-5p,
hsa-miR-4319, hsa-miR-4770, hsa-miR-497-3p, hsa-miR-6088, hsa-miR-665
